# metabolic alkalosis

Organism: Homo sapiens
Source: Harmonizome dataset HPO Gene-Disease Associations
Set type: phenotype
Association: gene-phenotype associations by mapping disease genes to disease phenotypes
Measurement: association by data aggregation

Genes (10):
- BSND (barttin CLCNK type accessory subunit beta)
- CACNA1D (calcium voltage-gated channel subunit alpha1 D)
- CLCNKA (chloride voltage-gated channel Ka)
- CLCNKB (chloride voltage-gated channel Kb)
- HSD11B2 (hydroxysteroid 11-beta dehydrogenase 2)
- KCNJ1 (potassium inwardly rectifying channel subfamily J member 1)
- KCNJ10 (potassium inwardly rectifying channel subfamily J member 10)
- NR3C1 (nuclear receptor subfamily 3 group C member 1)
- SLC12A1 (solute carrier family 12 member 1)
- SLC26A3 (solute carrier family 26 member 3)

Link: http://compbio.charite.de/hpoweb/showterm?id=HP:0200114
